hearing loss, autosomal recessive 112
Homo sapiens, GenCC gene-disease validity submissions

Identifier: MONDO:0032639

Genes (1):
- BDP1 (BDP1 general transcription factor IIIB subunit): limited (autosomal recessive, Ambry Genetics); limited (autosomal recessive, PanelApp Australia) PMID:24312468 PMID:25060281
